Organism: Homo sapiens
Source: miEAA, NPInter mature

microRNAs (4):
hsa-miR-4644, hsa-miR-4306, hsa-miR-185-3p, hsa-miR-218-1-3p

microRNA set: NONHSAG010286
